Serratia proteamaculans: curated Gene Ontology annotations
Source: UniProt-GOA
Evidence codes: EXP inferred from experiment

D-lyxose ketol-isomerase activity (molecular function, GO:0047828)
- lyxi (D-lyxose/D-mannose isomerase): enables, EXP PMID:20695994

mannose isomerase activity (molecular function, GO:0050089)
- lyxi: enables, EXP PMID:20695994
